Organism: Homo sapiens
Source: Harmonizome dataset GeneRIF Biological Term Annotations
Set type: biological term
Association: gene-biological term associations from literature-supported statements describing functions of genes
Measurement: association by literature curation

Genes (37):
TDP1, XIAP, CHEK1, MIR17, MFN2, IL6, MGMT, CDKN1A, BCL2, PARP1, ABCC2, RECQL5, EGR1, PLD2, THBS1, TNFSF10, NMI, PRKCD, BAX, DIABLO, CTSB, FOXO1, ATR, CDKN2A, SLC25A6,
CSNK2A1, CASP3, MIR155, TOP1, XRCC1, HIF1A, MYC, BID, ISG15, POLL, CASP8, ABCG2

Gene set: camptothecin
A pyranoindolizinoquinoline that has formula C20H16N2O4. (Chemical Entities of Biological Interest Ontology, CHEBI_27656)
